Organism: Drosophila melanogaster
Source: FlyEnrichr library GO Biological Process GeneRIF
Set type: genes linked to the term through PubMed papers that mention both

Genes (14):
milt hiw pk tau wnd ctp htt gbb Miro sqz unc-104 daw Dhc64C babo

Gene set: retrograde axonal transport (GO:0008090)
